# TPRX1 (tetrapeptide repeat homeobox 1)

Organism: Homo sapiens
Source: ChEA3 tissue library, skin
Content: genes co-expressed with the factor in samples of this tissue

Co-expressed genes (300):
VDAC1P13, AP001506.1, RP11-726G23.6, MTND3P8, AC106883.1, RP11-74M13.3, RP11-445P19.2, MTCO3P46, RP5-859I17.2, MTND4LP21, MTND3P9, RP11-702M1.2, RP11-1360M22.2, RP11-118G23.4, BMP6P1, RP11-113D19.9, OR4C3, AC006335.10, MTCO1P9, OR13C4, RP11-33E15.1, HLA-DPA2, OR6D1P, MTND1P18, ZACNP1,
C3P1, RP11-505K1.1, AC079395.1, ZKSCAN7P1, RP13-619I2.2, SMR3A, OR52N5, RP11-1003J3.1, CYP2A7P1, OR5B17, ACE3P, MTND2P39, HOXB1, TEX13A, RPS29P24, TSPY2, PABPC1P5, RP11-149P14.1, FAM166AP6, GOLGA6L17P, RP11-101E19.7, BCL9P1, RP11-439K3.4, MTND1P33, PROK1,
AC016831.3, SNX19P1, RP11-1E11.2, AC003958.6, RP11-568A7.1, MTCO3P18, AC009286.1, MTND5P30, IGKV1OR2-118, KRT18P39, RP11-48O20.5, MTCO3P5, CTD-2272G21.1, AC073987.2, OR2T34, RP11-386I14.2, RPS15AP34, RP11-351O2.2, RP11-726G23.12, LIN28AP2, RP13-210D15.1, MTCO3P7, RP11-1217F2.18, MTCO3P38, DPRXP6,
MTATP6P4, RP11-787P24.4, LYZL1, RP11-95P9.1, MTND4P27, CDC50CP, CHRND, OR2L1P, PHB1P15, AC013286.1, HSF5, VN1R38P, GU182353.1, RP11-338I24.1, KIF4CP, MTND2P7, OR1C1, DAO, AC008074.5, OR2M3, CHIAP1, CD7, MTCO3P43, OR6C2, ETF1P1,
AC062016.2, OR6U2P, MTND3P3, TRAJ41, DCST1, MTCO2P29, OFD1P12Y, RNF133, CYP46A4P, RP11-1059L18.1, OR2W1, UBTFL10, OR4A40P, RP3-432I18.1, MTND2P31, RP11-468N14.3, TMEM97P2, RPL7P2, AC087163.2, OR7E26P, ACTG1P22, NOS2P4, AC091304.1, CTD-2031P19.4, RPL41P5,
RP11-728L1.1, LILRP2, BPIFB6, SH2D4B, RP11-769N21.2, RP11-13L2.1, MTCO1P45, RP11-274E6.1, TMPOP1, RUFY4, SRY, PABPC1P13, AC068279.3, MTND5P29, RHAG, MTND3P7, GOLGA8CP, RP1-92C4.1, MAN1A2P1, OTOP1, FABP5P5, TSPY10, CTC-429C10.7, MTCYBP1, RNASE11,
RP11-104D21.1, MTND3P13, OR7E111P, TSKS, TMPRSS6, FCER2, RBMY1HP, RP11-191A15.1, RP1-281H8.3, SPMAP2L, Z98941.1, SPATA31F2P, AC111200.7, MARK2P13, RP11-163O19.11, FAM90A27P, SLC9A4, MTND5P13, TRGJP1, PLG, RP3-388N15.2, RP11-134C1.1, DDX43P1, MTND5P27, TCEANC2,
KNOP1P2, RP11-574M7.2, RP5-1100E15.4, RP11-666F17.2, RP11-64D22.1, MTND4P8, CNOT4, VN1R17P, ANAPC11, CCDC91, AC068134.10, MICOS10, RP11-379F4.1, G6PC2, LPAL2, MRPS6P2, DLGAP2, MTND2P20, FYTTD1P1, RP11-130L8.3, LPCAT2BP, HPGDS, C1QTNF12, EIF4ENIF1, MRPL49P1,
RGPD3, RP11-848P1.7, GUSBP5, GPR61, RP1-96H9.5, LIPF, RPL30P6, RP1-152L7.8, FARSBP1, UBE2D3P1, ZBED1P1, LSMEM2, MIX23P1, OR5AQ1P, GOLGA6L6, SNN, RP11-481H12.1, BAZ1B, RP1-21O18.3, CCPG1, RP11-631M21.7, HMGB1P10, MRLN, DAND5, AC140725.7,
HNRNPA1P1, PRPF38AP2, RP11-438E8.2, EFL1P2, CTD-2272D18.2, CYP2B6, THPO, MTCYBP23, MTCO1P1, RP11-748L13.7, OR51C4P, CFTRP1, FTLP10, RP11-153M7.3, IFNNP, RP11-1O2.2, RP11-25L5.2, TMEM239, MAPDA, CTD-2014N11.1, OR2T3, RPS20P1, GAPDHP60, ATP5MGP2, HARS1,
CKAP2, OR4N5, AGBL4, AC005822.1, R3HDML, TAF1L, PPIAP20, VN1R78P, RPL41P1, HMGB1P20, MAEL, IGKV2-10, PPP1R8P1, GNG10P1, RP11-817O13.1, TRBV14, CCL22, OR6R1P, MAST1, DNAJC2, COX6CP8, OR5AK3P, RAB28P4, HMGN2P10, RPL21P122,
IGHVII-30-1, ABCD1P5, DNAJC19P5, RP11-369K16.1, KAZN, NYAP2, C2orf80, MTND4LP10, LTBR, CTU1, AC068522.4, PRYP1, WDR97, RP11-279O22.1, BCRP8, GFRA4, NFU1P2, MTND2P12, DIS3L2, TXNP5, RP1L1, RP11-93B21.1, RP11-203I2.2, IGHVII-44-3, NKAIN3
